Organism: Homo sapiens
Source: Harmonizome dataset GeneSigDB Published Gene Signatures
Set type: PubMedID
Association: gene-PubMedID associations by PubMedID of publication reporting gene signature
Measurement: association by data aggregation

Genes (1731):
A4GALT, AARS1, ABCA1, ABCA3, ABCB1, ABCB6, ABCC1, ABCC4, ABCF1, ABCG1, ABCG2, ABHD12, ABHD13, ABHD17C, ABI2, ABI3BP, ACAA1, ACAA2, ACE, ACER2, ACKR2, ACKR3, ACO1, ACOT1, ACOT2,
ACOT9, ACOX1, ACOX2, ACSL4, ACSM1, ACTN1, ACTN2, ACVRL1, ADAM8, ADAMTS1, ADAMTS15, ADAMTS2, ADAMTS4, ADAMTS9, ADCY9, ADCYAP1R1, ADD1, ADD3, ADGRG1, ADGRL3, ADGRL4, ADH7, ADIPOQ, ADM, ADRB2,
AFF1, AFF4, AFP, AGR2, AGRN, AGRP, AGTR1, AHCYL1, AHCYL2, AHNAK, AHRR, AKAP13, AKR1B10, ALAS1, ALCAM, ALDH2, ALDH3A1, ALDH9A1, ALKBH1, ALKBH3, ALYREF, AMDHD2, AMPD3, ANAPC5, ANGPTL2,
ANGPTL4, ANGPTL7, ANK3, ANKHD1, ANKLE2, ANKRD13A, ANXA4, ANXA6, ANXA7, AOX1, AP2A2, APEX1, API5, APLP2, APOD, APOL2, APP, APPBP2, ARCN1, AREG, ARF3, ARF4, ARF6, ARFGAP3, ARFGEF2,
ARFIP2, ARG2, ARHGAP1, ARHGAP10, ARHGAP9, ARHGEF2, ARID5A, ARID5B, ARIH1, ARIH2, ARL2BP, ARL4A, ARL4D, ARMC3, ARRDC2, ARRDC3, ARRDC4, ARTN, ASB5, ASF1A, ASNS, ASPH, ASS1, ASXL1, ATF3,
ATF4, ATL2, ATMIN, ATP10D, ATP11A, ATP13A3, ATP1A1, ATP1A2, ATP1B1, ATP2A3, ATP2B1, ATP2B2, ATP6V0A1, ATP6V1A, ATP6V1G1, ATP8A1, ATP9A, ATP9B, ATR, ATRNL1, ATRX, AXL, B3GALNT2, B4GALNT1, BACH1,
BAG2, BAG3, BAG5, BAIAP2, BAZ1B, BCAM, BCAR3, BCKDHA, BCL10, BCL2L1, BCL3, BCLAF1, BDKRB2, BDNF, BEND3, BET1L, BEX4, BFAR, BHLHE40, BIRC6, BLVRB, BMAL1, BMP1, BMP2K, BNIP2,
BNIP3, BRAP, BRCC3, BRD4, BRD7, BRIX1, BRPF1, BTAF1, BTG1, BZW1, C17orf58, C19orf44, C1orf116, C1QTNF12, C1R, C21orf91, C2CD2, C8orf58, C9orf40, CA3, CA5B, CACUL1, CALCA, CALCB, CALCOCO1,
CAMK2D, CAMP, CAND1, CANX, CAP1, CAPN1, CARHSP1, CARMIL1, CASQ1, CAVIN1, CBLB, CBLL1, CBR1, CBR3, CCDC120, CCDC40, CCDC71L, CCDC85A, CCL11, CCN1, CCN2, CCN3, CCND3, CCNL1, CCNO,
CCNT2, CCNY, CCPG1, CCR1, CCZ1, CD14, CD163, CD164L2, CD200R1L, CD2AP, CD38, CD44, CD68, CDADC1, CDC23, CDC42, CDC42BPA, CDC42BPB, CDC42EP4, CDC50A, CDCP1, CDH13, CDH5, CDHR4, CDIPT,
CDK13, CDK16, CDK5RAP2, CDKN1A, CDKN2B, CDS1, CDS2, CDT1, CDV3, CEACAM1, CEBPB, CEBPD, CECR2, CEMIP2, CERS4, CFD, CGGBP1, CGRRF1, CHAC1, CHD1, CHD2, CHI3L1, CHIC2, CHKA, CHKB,
CHMP2B, CHP1, CHRAC1, CHST11, CHST15, CHST8, CIDEA, CIDEC, CILK1, CIPC, CIRBP, CISH, CITED2, CKAP4, CKMT2, CLASP1, CLDN12, CLDN18, CLDN25, CLDN3, CLDN4, CLDN7, CLEC4D, CLEC6A, CLIC5,
CLK3, CLOCK, CLSTN1, CLTB, CLU, CLUH, CNKSR1, CNOT6, CNOT7, COL23A1, COL4A1, COL4A2, COL4A3, COL4A4, COL4A5, COPG1, CORO1C, CORO7, COX15, COX8BP, CP, CPD, CPEB1, CPEB2, CPM,
CPNE8, CPT1A, CRACDL, CREBBP, CREBRF, CREG1, CRIM1, CRISPLD2, CRY1, CRY2, CRYBG1, CRYL1, CSF2RB, CSNK1A1, CSNK1D, CSNK1E, CSNK1G3, CSRNP1, CSTPP1, CTDP1, CTDSPL, CTNND1, CTSA, CTSB, CTSF,
CTSH, CTSK, CTTN, CTTNBP2NL, CUL1, CUL2, CWC25, CXADR, CXCL1, CXCL2, CXCL5, CXCR4, CYB561, CYB5R3, CYP1A1, CYP1B1, CYP2B6, CYP2E1, CYP2S1, CYP39A1, CYP4F22, CYS1, CYTIP, DAAM2, DAG1,
DAPK1, DBF4, DBP, DBT, DCAF10, DCUN1D1, DCUN1D5, DCXR, DDA1, DDHD1, DDIT4, DDOST, DDR1, DDX21, DDX24, DDX3X, DDX46, DDX47, DDX49, DEDD2, DENND1B, DENND3, DEPP1, DEPTOR, DES,
DGKH, DHX38, DHX9, DICER1, DIO2, DNAJA2, DNAJB1, DNAJB14, DNAJB4, DNAJC3, DNAJC8, DNM2, DNMBP, DNMT1, DNTTIP2, DOC2B, DOCK9, DOP1A, DPP7, DRG2, DSG2, DST, DTNA, DTNBP1, DTX4,
DUSP1, DUSP16, DUSP4, DUSP7, DUSP8, DYM, DYNLT1, DYRK1A, DYRK2, DYSF, ECE1, ECM1, EDN1, EDNRB, EEPD1, EFHD2, EFNA1, EFNB1, EFNB2, EGFL6, EGFLAM, EGFR, EGLN2, EGR1, EHD1,
EHD2, EHF, EIF1, EIF1AD, EIF1AX, EIF2AK1, EIF2AK4, EIF2S2, EIF2S3, EIF3C, EIF3J, EIF4A1, EIF4EBP2, EIF4ENIF1, EIF5, EIF6, ELAPOR1, ELAVL1, ELF2, ELL, ELL2, ELMO1, ELN, ELP2, ELP4,
EMB, EMILIN1, EMP2, ENAH, ENDOD1, ENG, ENTPD1, ENTPD3, ENTPD5, ENTREP1, ENY2, EP300, EPAS1, EPB41, EPB41L5, EPC1, EPCAM, EPHA2, EPHX1, EPN2, EPN3, EPOP, EPRS1, ERBIN, ERCC5,
ERG, ERICH3, ERRFI1, ESAM, ESD, ESRP2, ESYT1, ETF1, ETHE1, ETS2, ETV5, EVA1A, EVA1C, EXOC3, EXT2, EZR, F2R, F3, FABP4, FADS3, FAM107A, FAM107B, FAM110C, FAM117B, FAM13A,
FAM167A, FAM171A1, FAM76A, FAM91A1, FARP2, FAS, FASTK, FBLN5, FBXO2, FBXO3, FBXO30, FBXO31, FBXO32, FBXO4, FCGR2B, FDX1, FEM1B, FEN1, FERMT3, FETUB, FFAR4, FGF1, FGF13, FGFBP1, FGFR3,
FGG, FGL2, FHIP1A, FHL1, FIBIN, FIP1L1, FJX1, FKBP14, FKBP5, FLII, FLNA, FLOT2, FLRT3, FLT1, FLT4, FMNL2, FMO2, FMO3, FN1, FNBP4, FOS, FOSL1, FOSL2, FOXF1, FOXJ3,
FOXP1, FOXQ1, FRAT2, FRY, FST, FUBP3, FUS, FUT4, FYTTD1, G3BP2, G6PD, GAA, GADD45A, GADD45B, GADD45G, GALNT15, GANAB, GATA2, GATAD2A, GBA1, GBE1, GCH1, GCLC, GCLM, GCNT2,
GDA, GDF15, GDNF, GDPD1, GGCX, GGNBP2, GJA1, GJB2, GJB6, GJC1, GLB1, GLE1, GLG1, GLIPR1, GLRX, GLS, GLUL, GMNN, GMPS, GNA12, GNA13, GNAO1, GNAQ, GNL3, GNPNAT1,
GNS, GOLPH3, GORASP2, GOSR1, GOSR2, GP2, GPNMB, GPR137B, GPR146, GPR155, GPRASP1, GPT2, GPX2, GRHL1, GRIA1, GRIA3, GRN, GRP, GRPEL1, GSPT1, GSR, GSS, GSTA2, GSTA3, GSTA4,
GSTM1, GSTO1, GSTP1, GTF2F2, GTF2I, GTF2IRD1, GTPBP1, GTPBP4, GUCY1A1, GUCY1B1, GUSB, H1-0, H1-2, H2AC25, H3-3B, H3C2, H3C3, H6PD, HACD3, HAGHL, HAPSTR1, HAS1, HAUS2, HAUS3, HBP1,
HECTD1, HERC4, HERPUD1, HIGD1A, HILPDA, HIPK3, HK1, HK2, HLA-A, HLA-DQB1, HM13, HMGA1, HMGB2, HMGCL, HMGCS2, HMOX1, HNRNPA1, HNRNPAB, HNRNPDL, HNRNPU, HPCAL1, HPS5, HSPA12B, HSPA13, HSPA1A,
HSPA1B, HSPA2, HSPA4, HSPA4L, HSPA5, HSPA9, HSPB1, HSPB7, HSPB8, HSPH1, HTATIP2, IARS2, ID1, ID2, IDH2, IDS, IER2, IER3, IER5, IFI30, IFRD1, IGF2BP2, IGFBP2, IGSF5, IK,
IKBKG, IL17RA, IL1R1, IL1R2, IL2RB, IL4R, IL6, IL6ST, IMPACT, INHBB, IP6K2, IQGAP1, IRF2, IRF2BP2, IRF2BPL, IRS2, ISM1, ITGA3, ITGA6, ITGA8, ITGAX, ITGB1, ITGB1BP2, ITGB5, ITK,
ITM2A, ITPKB, ITPKC, ITPRIP, IVD, JADE2, JAK1, JCAD, JMJD6, JOSD1, JUN, JUNB, JUP, KANK3, KAT7, KCMF1, KCNE4, KCNJ15, KCNK1, KCTD18, KCTD6, KCTD9, KDELR2, KDM3A, KDM6B,
KEAP1, KIAA0040, KIF1B, KIT, KLF10, KLF13, KLF15, KLF2, KLF3, KLF4, KLF5, KLF6, KLF9, KLHL15, KLHL2, KLHL24, KLHL29, KLHL5, KLHL6, KPNB1, KRAS, KRT18, KRT19, KRT79, KRT8,
KRT80, L3MBTL3, LAMA3, LAMA4, LAMB2, LAMB3, LANCL2, LAPTM5, LARP4, LATS1, LCN2, LCP1, LDB3, LEPR, LGALS3, LGALS3BP, LGI3, LGMN, LILRB4, LIMK1, LIMS2, LIN7C, LITAF, LMCD1, LMNA,
LMNB1, LMO7, LNX2, LONRF1, LONRF3, LOX, LPAR1, LPIN2, LPL, LRIG1, LRP1, LRP10, LRP12, LRP4, LRP6, LRP8, LRPAP1, LRRC47, LRRC59, LRRC8D, LRRFIP2, LRTM2, LSG1, LTBP1, LTBP4,
LUC7L, LY6E, LY75, LYPD6B, LYST, LYVE1, MAB21L4, MACO1, MAFF, MAFK, MAGI1, MAGI3, MAGOH, MAIP1, MAL, MALL, MALT1, MAMDC2, MANF, MAP1LC3B, MAP2K3, MAP3K12, MAP3K6, MAPK14, MAPK6,
MAPK8IP1, MAPKAPK2, MAPRE2, MAPT, MARCHF7, MARCO, MATN4, MATR3, MB, MBD1, MBD5, MBIP, MBTPS1, MCF2L, MCL1, MCM4, MCM9, MDM2, MED13L, MED25, MED4, MED8, MEF2D, MEN1, MERTK,
METAP2, MFSD2A, MGST2, MICOS10, MIDEAS, MIDN, MINDY1, MINDY3, MINPP1, MKLN1, MKNK2, MLC1, MLF2, MLLT10, MLXIP, MMP14, MMP15, MMP3, MMP8, MNAT1, MOB2, MOB4, MPHOSPH6, MPZL2, MRPS18B,
MSLN, MSN, MTA2, MTCH2, MTHFD2, MTMR12, MTUS1, MUC1, MXD4, MXI1, MYB, MYBBP1A, MYC, MYD88, MYDGF, MYH6, MYH7, MYH9, MYL1, MYNN, MYO10, MYO1B, MYO1C, MYO1D, MYO5A,
MYOF, MYOM1, MYOM2, MYORG, MYRIP, NAA20, NAA50, NAGA, NAMPT, NCDN, NCEH1, NDEL1, NDNF, NDST1, NEBL, NEDD4, NEDD4L, NEDD9, NEK7, NEO1, NET1, NFE2L2, NFIC, NFIL3, NFKBIA,
NFKBIZ, NHERF2, NHP2, NHSL3, NIBAN2, NID1, NINJ1, NIPBL, NISCH, NKAPD1, NKD1, NKTR, NMD3, NOCT, NOLC1, NOP58, NOP9, NOS3, NOTCH1, NOTCH4, NOX4, NPLOC4, NPNT, NPR3, NPTX1,
NPTXR, NQO1, NR1D1, NR1D2, NR4A1, NR4A2, NRP2, NSUN5, NT5C2, NT5DC2, NT5E, NTN4, NUAK2, NUB1, NUCLEOLIN, NUFIP1, NUFIP2, NUP50, NUP62, NUP98, NUPR1, NUS1, OGA, OPLAH, ORC6,
OS9, OSBPL5, OSBPL6, OSGIN1, OTUD7B, P2RX4, P2RX7, P2RY10, PABPC1, PAFAH1B1, PALS1, PAMR1, PAPSS2, PAQR7, PARD3, PARD6B, PARM1, PARVA, PCDH1, PCDH17, PCF11, PCMT1, PCYOX1, PDCD6, PDCD6IP,
PDE12, PDE2A, PDE4B, PDE9A, PDGFC, PDGFRA, PDGFRB, PDHB, PDHX, PDIA3, PDK1, PDK4, PDLIM5, PDLIM7, PDZD2, PDZRN3, PEAK1, PELI2, PER1, PER2, PER3, PERP, PEX11A, PEX16, PFKFB3,
PFKL, PFN1, PGAM2, PGD, PGM2L1, PHC2, PHGDH, PHLDA1, PHOSPHO1, PI4K2B, PICALM, PIGA, PIGQ, PIK3R1, PIM1, PIM3, PIP5K1B, PITPNA, PITPNM2, PJA2, PKP4, PLA2G12A, PLAGL1, PLAT, PLAUR,
PLCB4, PLD3, PLEC, PLEKHF2, PLEKHH3, PLET1, PLIN4, PLK3, PLTP, PLVAP, PLXNA2, PLXNB2, PMAIP1, PMM1, PMVK, PNPLA2, PODXL, POLR1F, PON1, PON3, POP4, POR, POSTN, PPA1, PPAN,
PPARD, PPAT, PPIG, PPM1A, PPM1B, PPP1R15A, PPP1R2, PPP1R21, PPP2R1A, PPP2R2A, PPP2R2D, PPP2R5A, PPP2R5C, PPP2R5E, PPP3R1, PRDM2, PRDX6, PRELP, PRKAB1, PRKAR1B, PRKCA, PRKCH, PRKCSH, PRKCZ, PRKG2,
PRMT2IP, PRMT8, PRNP, PRPF39, PRPF8, PRR3, PRRC1, PRRC2B, PRRG3, PRSS22, PRSS8, PRUNE1, PRX, PSAP, PSAT1, PSMA6, PSMC6, PSMD1, PSMD11, PSMD12, PSMD14, PSMD3, PSMD4, PSMD7, PSME4,
PTBP2, PTBP3, PTGIS, PTGR1, PTGR3, PTGS1, PTGS2, PTOV1, PTP4A1, PTP4A2, PTPN1, PTPN14, PTPN22, PTPRB, PTPRF, PTPRJ, PTPRK, PTPRM, PTPRR, PTX3, PUM1, PURB, PXDN, PXN, QARS,
QKI, QRICH1, QSOX1, QTRT1, RAB11FIP3, RAB20, RAB22A, RAB2B, RAB3C, RAB6B, RABGAP1L, RAD18, RAD23B, RAI14, RALGAPA2, RAMP2, RAMP3, RAN, RANBP2, RANBP9, RAP1A, RAPGEF1, RAPGEF2, RAPGEF3, RAPGEF4,
RAPGEF5, RARA, RASD1, RASGEF1B, RASIP1, RASL11A, RASSF6, RBBP6, RBFOX2, RBM33, RBPMS, RBX1, RC3H2, RCAN1, RDX, RECK, RELCH, RERE, RESF1, RETREG1, REV1, RFK, RFLNB, RGCC, RGS1,
RGS12, RHOC, RHOJ, RHOU, RHPN2, RIC8B, RICTOR, RIN3, RIOK3, RIPK4, RLF, RNASEK, RNF115, RNF125, RNF128, RNF144B, RNF145, RNF146, RNF149, RNF167, RNF19A, RNF217, RNF38, RNF4, RNF41,
RORA, RORC, RPAP2, RPL7L1, RPN2, RPRD1A, RPRD2, RPS17, RPS20, RRP1, RRS1, RSL1D1, RTCA, RTF1, RTF2, RTN3, RUNX1, RUSC2, S100A8, S100A9, S1PR1, S1PR3, SAA3P, SACK1H, SACM1L,
SAP30, SAR1A, SASH1, SBF2, SBNO2, SCAF11, SCAP, SCARA5, SCARB1, SCARB2, SCCPDH, SCD5, SCEL, SCGB3A1, SCNN1A, SCNN1G, SCYL3, SDC1, SDCBP2, SEC22B, SEC24B, SEC61A1, SEC63, SEL1L, SELENBP1,
SELENOS, SEMA3A, SEMA3B, SEMA3F, SEMA4C, SEMA5A, SEMA7A, SENP2, SENP6, SEPHS1, SEPTIN7, SERINC1, SERINC3, SERINC5, SERPINA3, SERPINE1, SESN1, SESN2, SF1, SF3B2, SF3B3, SFN, SGCB, SGCG, SGK1,
SGMS1, SGPP2, SGTB, SH2B3, SH3GLB1, SH3PXD2B, SHB, SHC1, SHROOM2, SHROOM3, SIAH1, SIAH2, SIRT2, SIRT7, SIX4, SLC10A6, SLC12A2, SLC12A6, SLC15A2, SLC15A3, SLC16A7, SLC16A9, SLC19A2, SLC1A1, SLC1A4,
SLC1A5, SLC20A1, SLC20A2, SLC22A23, SLC22A5, SLC23A2, SLC25A25, SLC25A29, SLC25A33, SLC25A5, SLC25A51, SLC25A53, SLC26A4, SLC2A1, SLC30A1, SLC31A1, SLC35A2, SLC35A4, SLC35B1, SLC35F5, SLC35G1, SLC38A10, SLC38A4, SLC39A14, SLC39A4,
SLC39A8, SLC3A2, SLC40A1, SLC43A1, SLC43A3, SLC44A2, SLC44A3, SLC45A3, SLC46A3, SLC48A1, SLC49A4, SLC4A7, SLC5A3, SLC6A14, SLC6A2, SLC6A6, SLC7A1, SLC7A11, SLC7A5, SLC7A6, SLCO1C1, SLCO2A1, SLCO3A1, SLIT3, SLK,
SLU7, SMAD1, SMAD2, SMAD4, SMARCE1, SMIM3, SMNDC1, SMOX, SMPX, SMU1, SNCA, SND1, SNRK, SNU13, SNX10, SNX24, SOCS2, SOCS3, SOCS6, SOD1, SOD3, SON, SORBS1, SORBS3, SORCS2,
SORD, SORL1, SORT1, SOX18, SP2, SP3, SPART, SPATA2, SPG21, SPHK1, SPINT1, SPOCK2, SPON1, SPRY1, SPRY4, SPSB1, SPTAN1, SPTBN1, SPTSSB, SQSTM1, SRP54, SRSF2, SRSF5, SRSF6, SRSF7,
SRXN1, SSH3, ST3GAL6, ST6GALNAC2, STARD5, STAT1, STAT3, STK17B, STK35, STK4, STMN2, STOM, STON1, STRAP, STRN3, STT3A, STT3B, SUB1, SUCO, SULT1A1, SUMF1, SUPT16H, SURF4, SUSD6, SWAP70,
SYNCRIP, SYNE2, SYNPO2L, TACC2, TACSTD2, TAF1D, TAF4B, TAF5L, TAF7, TAF9, TALDO1, TANC1, TAOK1, TAP2, TAPBP, TBC1D15, TBC1D2B, TBC1D8, TBCEL, TBX3, TBX4, TCF12, TCF25, TCN2, TDG,
TDO2, TECR, TEF, TENT5B, TENT5C, TFDP2, TGFBR2, TGFBR3, TGIF1, TGM2, THBS1, THRAP3, TIE1, TIMM23, TIMP1, TIMP2, TIMP3, TINAGL1, TIPARP, TIPIN, TKT, TLE1, TLK2, TLN1, TM2D2,
TM7SF3, TM9SF1, TM9SF2, TMC4, TMCC3, TMED5, TMEM11, TMEM115, TMEM120A, TMEM125, TMEM192, TMEM242, TMEM243, TMEM248, TMEM252, TMEM37, TMLHE, TMOD1, TMOD3, TMPRSS13, TMT1A, TMTC1, TNFAIP2, TNFAIP3, TNFAIP6,
TNFRSF12A, TNFRSF21, TNIK, TNNT2, TNS1, TOB2, TOMM20, TOMM70, TOR1AIP1, TOR3A, TP53, TP53INP1, TPM3, TPP1, TPP2, TRA2B, TRAF6, TRAPPC13, TRIB1, TRIB2, TRIM16, TRIM24, TRMT6, TRPV4, TSC2,
TSC22D2, TSC22D3, TSHZ1, TSLIG3B, TSPAN1, TSPAN11, TSPAN18, TSPAN4, TSPAN8, TSPAN9, TSPYL2, TTC9, TTN, TTPA, TUBA1C, TWF1, TXLNB, TXLNG, TXNDC9, TXNIP, TXNL1, TXNRD1, TYW1, U2AF1, U2SURP,
UBA52, UBALD2, UBAP1, UBC, UBE2D2, UBE2D3, UBE2G1, UBE2G2, UBE2H, UBE2I, UBE2J1, UBE2J2, UBE2S, UBL5, UBQLN1, UBQLN2, UBR3, UCK2, UCP2, UFD1, UFM1, UGDH, UGT1A6, UPF1, URI1,
USF2, USP12, USP14, USP2, USP3, USP39, USP47, USP53, USP6NL, USP7, USP9X, VAMP2, VARS1, VASN, VAV3, VCF1, VCL, VEGFA, VPS37B, VSIG4, VSTM4, VTI1A, VWF, WAC, WASF2,
WBP2, WDR1, WDR26, WDR43, WDR6, WDTC1, WEE1, WFDC1, WIF1, WIPF3, WIPI1, WLS, WNK1, WNT5A, WSB1, XDH, XPNPEP1, XPO4, XRN2, YBX3, YPEL5, YRDC, YTHDF1, YWHAG, YY1,
ZBTB16, ZBTB20, ZC3H12A, ZC3H12C, ZC3H15, ZC3HAV1, ZDHHC14, ZDHHC9, ZFAND2A, ZFAND5, ZFP1, ZFP36, ZFP91, ZFR, ZFYVE21, ZFYVE26, ZHX3, ZKSCAN5, ZNF274, ZNF362, ZNF446, ZNF592, ZNF622, ZNF746, ZNF799,
ZNF91, ZNFX1, ZRSR2, ZWINT, ZXDB, ZYG11B

Gene list: 19286929-SuppTable1
Study: PMID:19286929
Link: http://genesigdb.org/genesigdb/signaturedetail.jsp?signatureId=19286929-SuppTable1
